Organism: Homo sapiens
Source: DisGeNET, curated associations
Class: Cell or Molecular Dysfunction

Associated genes (83):
- BDNF (brain derived neurotrophic factor): score 0.50; CTD; 5 papers
- CNR1 (cannabinoid receptor 1): score 0.50; CTD; 2 papers
- NTF4 (neurotrophin 4): score 0.50; CTD; 1 papers
- SOD1 (superoxide dismutase 1): score 0.43; CTD; 3 papers
- PANK2 (pantothenate kinase 2): score 0.40; CTD; 1 papers
- ADORA1 (adenosine A1 receptor): score 0.30; CTD; 1 papers
- ADRA1B (adrenoceptor alpha 1B): score 0.30; CTD; 1 papers
- APLP2 (amyloid beta precursor like protein 2): score 0.30; CTD; 1 papers
- APOE (apolipoprotein E): score 0.30; CTD; 1 papers
- APP (amyloid beta precursor protein): score 0.30; CTD; 11 papers
- ARG2 (arginase 2): score 0.30; CTD; 1 papers
- BAK1 (BCL2 antagonist/killer 1): score 0.30; CTD; 1 papers
- BAX (BCL2 associated X, apoptosis regulator): score 0.30; CTD; 1 papers
- BCL2 (BCL2 apoptosis regulator): score 0.30; CTD; 2 papers
- CASP3 (caspase 3): score 0.30; CTD; 1 papers
- CD4 (CD4 molecule): score 0.30; CTD; 1 papers
- CD9 (CD9 molecule): score 0.30; CTD; 1 papers
- CD44 (CD44 molecule (IN blood group)): score 0.30; CTD; 1 papers
- CDH1 (cadherin 1): score 0.30; CTD; 1 papers
- CDH2 (cadherin 2): score 0.30; CTD; 1 papers
- CHRNA7 (cholinergic receptor nicotinic alpha 7 subunit): score 0.30; CTD; 1 papers
- CHRNB2 (cholinergic receptor nicotinic beta 2 subunit): score 0.30; CTD; 1 papers
- CNTF (ciliary neurotrophic factor): score 0.30; CTD; 1 papers
- CP (ceruloplasmin): score 0.30; CTD; 1 papers
- CTNNB1 (catenin beta 1): score 0.30; CTD; 1 papers
- DDC (dopa decarboxylase): score 0.30; CTD; 1 papers
- EIF2S1 (eukaryotic translation initiation factor 2 subunit alpha): score 0.30; CTD; 1 papers
- EPO (erythropoietin): score 0.30; CTD; 3 papers
- EPOR (erythropoietin receptor): score 0.30; CTD; 1 papers
- ETS2 (ETS proto-oncogene 2, transcription factor): score 0.30; CTD; 1 papers
- F2 (coagulation factor II, thrombin): score 0.30; CTD; 1 papers
- FGF2 (fibroblast growth factor 2): score 0.30; CTD; 1 papers
- GRN (granulin precursor): score 0.30; CTD; 1 papers
- GRIN2D (glutamate ionotropic receptor NMDA type subunit 2D): score 0.30; CTD; 1 papers
- GRM4 (glutamate metabotropic receptor 4): score 0.30; CTD; 1 papers
- IFNG (interferon gamma): score 0.30; CTD; 3 papers
- IGF1 (insulin like growth factor 1): score 0.30; CTD; 2 papers
- IGF2 (insulin like growth factor 2): score 0.30; CTD; 1 papers
- KCNJ4 (potassium inwardly rectifying channel subfamily J member 4): score 0.30; CTD; 1 papers
- KCNJ6 (potassium inwardly rectifying channel subfamily J member 6): score 0.30; CTD; 1 papers
- LEP (leptin): score 0.30; CTD; 1 papers
- ATXN3 (ataxin 3): score 0.30; CTD; 1 papers
- MPZ (myelin protein zero): score 0.30; CTD; 1 papers
- NGF (nerve growth factor): score 0.30; CTD; 1 papers
- NGFR (nerve growth factor receptor): score 0.30; CTD; 1 papers
- NOS1 (nitric oxide synthase 1): score 0.30; CTD; 2 papers
- NTF3 (neurotrophin 3): score 0.30; CTD; 2 papers
- OGG1 (8-oxoguanine DNA glycosylase): score 0.30; CTD; 1 papers
- OTC (ornithine transcarbamylase): score 0.30; CTD; 1 papers
- OTX2 (orthodenticle homeobox 2): score 0.30; CTD; 1 papers
- PRKN (parkin RBR E3 ubiquitin protein ligase): score 0.30; CTD; 1 papers
- PLAT (plasminogen activator, tissue type): score 0.30; CTD; 1 papers
- PPARG (peroxisome proliferator activated receptor gamma): score 0.30; CTD; 1 papers
- MAPK1 (mitogen-activated protein kinase 1): score 0.30; CTD; 1 papers
- MAPK3 (mitogen-activated protein kinase 3): score 0.30; CTD; 1 papers
- PSEN1 (presenilin 1): score 0.30; CTD; 1 papers
- SELENOP (selenoprotein P): score 0.30; CTD; 1 papers
- SLC1A1 (solute carrier family 1 member 1): score 0.30; CTD; 1 papers
- SLC1A2 (solute carrier family 1 member 2): score 0.30; CTD; 1 papers
- SLC6A3 (solute carrier family 6 member 3): score 0.30; CTD; 2 papers
- SLC18A2 (solute carrier family 18 member A2): score 0.30; CTD; 1 papers
- SNCA (synuclein alpha): score 0.30; CTD; 3 papers
- SOD2 (superoxide dismutase 2): score 0.30; CTD; 1 papers
- TGFA (transforming growth factor alpha): score 0.30; CTD; 1 papers
- TH (tyrosine hydroxylase): score 0.30; CTD; 1 papers
- TNF (tumor necrosis factor): score 0.30; CTD; 3 papers
- TSC2 (TSC complex subunit 2): score 0.30; CTD; 1 papers
- XDH (xanthine dehydrogenase): score 0.30; CTD; 1 papers
- LRP8 (LDL receptor related protein 8): score 0.30; CTD; 1 papers
- ATRN (attractin): score 0.30; CTD; 1 papers
- CDK5R1 (cyclin dependent kinase 5 regulatory subunit 1): score 0.30; CTD; 1 papers
- SLC5A6 (solute carrier family 5 member 6): score 0.30; GENOMICS_ENGLAND; 1 papers
- ERLIN2 (ER lipid raft associated 2): score 0.30; GENOMICS_ENGLAND; 3 papers
- AGTPBP1 (ATP/GTP binding carboxypeptidase 1): score 0.30; CTD; 1 papers
- ATP13A2 (ATPase cation transporting 13A2): score 0.30; CTD; 1 papers
- SIRT1 (sirtuin 1): score 0.30; CTD; 1 papers
- VPS54 (VPS54 subunit of GARP complex): score 0.30; CTD; 1 papers
- GHRL (ghrelin and obestatin prepropeptide): score 0.30; CTD; 1 papers
- DDIT4 (DNA damage inducible transcript 4): score 0.30; CTD; 1 papers
- ZMAT3 (zinc finger matrin-type 3): score 0.30; CTD; 1 papers
- PINK1 (PTEN induced kinase 1): score 0.30; CTD; 1 papers
- PTPN5 (protein tyrosine phosphatase non-receptor type 5): score 0.30; CTD; 1 papers
- LRRK2 (leucine rich repeat kinase 2): score 0.30; CTD; 1 papers

Disease: Nerve Degeneration
UMLS: C0027746
